SKIV2L
Homo sapiens, miEAA, miRTarBase mature

microRNAs (2):
- hsa-miR-222-3p
- hsa-let-7e-5p
